Gene set: erythrocyte development
Species: Homo sapiens
Database: Harmonizome dataset GO Biological Process Annotations 2023
Description: The process whose specific outcome is the progression of an erythrocyte over time, from its formation to the mature structure. (Gene Ontology, GO_0048821)
Link: http://amigo.geneontology.org/amigo/term/GO_0048821
Set type: biological process
Association: gene-biological process associations from curated gene annotations
Measurement: association by literature curation

Genes (12):
G6PD HEATR3 ALAS2 NCKAP1L SH2B3 GATA1 ABCB10 MED1 ZBTB7A LYAR ALAS1 DMTN
